Transcription factor: NHLH1 (nescient helix-loop-helix 1)
Species: Homo sapiens
Database: ChEA3 tissue library, breast
Content: genes co-expressed with the factor in samples of this tissue

Co-expressed genes (300):
CH17-248H7.3, IGHV3-30-2, GS1-388B5.5, OR1L8, RP11-218C23.1, VGLL2, IGHVII-30-1, RP11-359P18.8, OR9G9, AZIN2, KLHL18, POU5F1P2, ZFYVE9P2, OR2W5, SRIP1, TBC1D3P6, PDX1, RP11-31H15.2, GEMIN2P1, DUX4L12, TRMT112P7, EEF1DP8, H2ACP1, DNAJC19P2, RP11-64C12.9,
RP11-357G3.1, ASCL5, SLC47A1P1, RFKP1, IPPKP1, AC092568.1, RP11-85L21.5, CSTP1, OR2G2, SPATA3, PIK3R5, OR6C3, AP000350.7, COX11P1, RP11-368M16.5, AHCYP4, CRIPTOP7, CEACAMP3, RP11-453D16.1, IGHVII-31-1, OR7G1, RP11-5P18.11, RP11-260A9.1, KRTAP23-1, AC006499.3,
PRLHR, OR13C6P, THAP7, RP11-468E2.6, IGLV3-30, RP5-1025A1.2, UBA52P5, RP11-34H11.3, RP11-332G1.1, RPS12P27, RP11-314A15.2, CCKAR, SNX18P27, ABT1P1, LRRC14, HAND1, AP000457.2, UBQLN4P1, OR10G3, NPFF, OR1M4P, CDK2AP2P2, FMO8P, MTCO2P24, SALL4P5,
MARK2P14, SAPCD2P2, RP11-261B23.1, IGLCOR22-2, CTD-2509G16.1, REG3A, RP11-793H13.10, PAWRP1, ITGB7, GGN, RP11-59K5.1, Z84721.4, GJD3, MTND1P26, TMEM247, CHCHD2P8, SPMIP10, TREHP1, RP4-657M3.2, GS1-388B5.4, TNP1, TRBVB, SPHKAP, OR5M12P, H2AZP1,
KLK1, RP11-379K17.2, STX1B, MYBBP1A, GPR137C, EEF1GP7, RP11-340I6.4, RP11-438F14.10, RP11-326L9.2, RP5-879K22.1, RSPO3, OR2S1P, SLC22A2, RP11-876N24.1, MAF, MTCO1P51, OR2G6, WI2-2334D6.1, PCDHA2, RP11-123G9.1, RP11-73M18.11, RPS2P28, BTG1P1, HCRTR1, RP11-812E19.5,
RP11-467D10.2, BUB1B-PAK6, SPATA31D2P, GRID2, CDRT15P1, RP1-31B8.1, SMARCD1, PEX16, DND1P1, IFNWP2, MUL1, ENTR1P2, NIPA2P5, FRMD1, SLC35G4, HTR6, HIRAP1, CCR9, MYH7, RP11-74M13.6, LL0XNC01-116E7.1, RP11-670N15.2, OR2W4P, ANKRD54P1, CAPNS1P1,
CROCCP1, ITLN2, CTF1, RP11-677O4.4, AC018641.7, RP11-467H10.1, BCRP4, CIMAP2, RPL7P43, FAM90A20, TUBA3GP, OR8J3, ATP6V1G1P3, AC104389.32, ANHX, GLULP6, RP11-613H2.1, DUX4, GUCY2F, SLC6A21P, RP11-259G18.1, FAM182B, CTBP2P6, RP11-286N22.8, RHBDL3,
RP5-1121H13.1, ZDHHC19, DAZAP2P1, RP11-613F7.1, OTOP1, RP11-3M1.3, GPR79P, FTMT, MAST4, CAP1P2, RP5-1119A7.11, MTND4P1, CHRNA6, THRAP3P1, OR4G1P, RBM17P2, RP11-511H9.3, RPL7AP65, CLEC4M, RP3-407E4.4, VDAC2P3, DRC2, SGCZ, IQCF5, PCDHA9,
PCDHA12, RP11-536C10.12, RP5-837I24.1, CHCHD2P4, NIFKP9, ZNF585A, RP11-368M16.9, NAGPA, PLEKHJ1, RP11-764I5.1, AC005014.5, OGFOD2, RP1-172N19.4, CCL3P1, POM121L14P, SAPCD2P4, RP11-471N19.1, NPM1P2, PCDHA8, RP11-123N4.4, NUP210P2, RP11-93I21.2, AC004069.1, THEMIS3P, C5orf52,
HMGN2P35, DUSP2, RP1-137F1.3, RP11-22N12.2, RP11-958J22.2, RPL35AP19, S1PR5, LCE1E, PRDM12, RP1-28C20.1, NMRK2, ELFN1, TNIP2, SYNE3, CENPUP1, RP11-96J15.1, RP11-12A20.7, RP11-707O23.5, IFT70A, RP11-385N17.3, LL0XNC01-221F2.2, FHIP1A, TMCO5B, KATNBL1P1, RP11-85D18.1,
RP11-146E23.2, TRBV15, TCEA1P3, TOB2, KCNIP3, NKX1-2, RP11-536C10.14, GRIN3A, MTCO2P33, JMJD7, GPS2P2, GHRHR, ZNF513, LA16C-60G3.7, TRIM15, LUC7L, SCMH1, RP11-452D2.2, CUBN, ANKRD30BP3, AP001258.5, AMMECR1L, SLC45A1, SMAD7, RP11-367O10.1,
SLC17A7, AC027612.4, MBLAC1, GABRA5, TMEM202, OR5C1, CTD-2192J16.20, IGLV3-32, KLHL22, E2F3P2, GORAB, OR7E21P, MTND2P4, CH507-236L23.2, CH507-338C24.2, THAP4, DEFB133, CTD-2269E23.3, NUTM2A, KCNG4, AC092646.1, KLHDC8A, RP4-733B9.1, XXBAC-BPG111L9.8, LPAR2
